Gene set: pituitary infarct
Species: Homo sapiens
Database: Harmonizome dataset DISEASES Text-mining Gene-Disease Association Evidence Scores
Set type: disease
Association: gene-disease associations from automated text-mining of biomedical literature
Measurement: association by text-mining

Genes (20):
- POMC (proopiomelanocortin)
- TRH (thyrotropin releasing hormone)
- PRL (prolactin)
- GNRH1 (gonadotropin releasing hormone 1)
- SST (somatostatin)
- GSAP (gamma-secretase activating protein)
- IGF1 (insulin like growth factor 1)
- AIP (AHR interacting HSP90 co-chaperone)
- INS (insulin)
- SETD2 (SET domain containing 2, histone lysine methyltransferase)
- SETD1A (SET domain containing 1A, histone lysine methyltransferase)
- CRH (corticotropin releasing hormone)
- GHRH (growth hormone releasing hormone)
- NFIC (nuclear factor I C)
- IVD (isovaleryl-CoA dehydrogenase)
- NFIX (nuclear factor I X)
- OR4F29 (olfactory receptor family 4 subfamily F member 29)
- MEN1 (menin 1)
- AVP (arginine vasopressin)
- IVL (involucrin)
